HP_INCREASED_HEPATOCELLULAR_LIPID_DROPLETS
Homo sapiens, MSigDB 2026.2.Hs, Human Phenotype Ontology

Increased hepatocellular lipid droplets. An abnormal increase in the amount of intracellular lipid droplets in hepatocytes. [https://orcid.org/0000-0002-0736-9199]

Exact source: HP:0006565

Members (12):
COX10, COX15, COX6B1, FASTKD2, LRPPRC, MT-TN, MT-TS1, SAR1B, SCO1, SCO2, SURF1, TACO1
